# sialadenitis

Organism: Homo sapiens
Source: Alliance of Genome Resources disease annotations
Evidence codes: IEA electronic annotation

A salivary gland disease that is characterized as an infection of the salivary glands.

Associated genes (1):
- CD4 (CD4 molecule): implicated via orthology, IEA based on Cd4 (Rno)

Identifier: DOID:10303
Synonyms: chronic sialadenitides; Chronic Sialadenitis; irradiation-induced sialadenitides; Irradiation Induced Sialadenitis; Salivary Gland Adenitides; Salivary Gland Adenitis
Parent terms: is a salivary gland disease
